FEN1
Homo sapiens, miEAA, NPInter mature

microRNAs (3):
hsa-miR-324-3p, hsa-miR-183-3p, hsa-miR-1229-3p
